Organism: Rattus norvegicus
Source: Gene Ontology annotations
Aspect: biological process
Evidence codes: IBA biological aspect of ancestor; IDA direct assay; IEA electronic annotation; ISO sequence orthology; ISS sequence or structural similarity

Genes annotated directly (10):
- Selp (selectin P): acts upstream of or within, ISO | involved in, ISS; IBA; ISO
- Ext1 (exostosin glycosyltransferase 1): acts upstream of or within, ISO
- Madcam1 (mucosal vascular addressin cell adhesion molecule 1): involved in, IBA; ISO
- Lep (leptin): involved in, IDA PMID:20150963
- Sele (selectin E): involved in, IBA; ISO
- Spn (sialophorin): involved in, ISS; ISO
- Selplg (selectin P ligand): acts upstream of or within, ISO | involved in, IBA; ISO
- Golph3 (golgi phosphoprotein 3): involved in, ISS; ISO
- Sell (selectin L): involved in, ISS; IBA; ISO
- Chst4 (carbohydrate sulfotransferase 4): acts upstream of or within, ISO

Genes annotated directly: involved in, IEA; ISO (6):
- Jam2 (junctional adhesion molecule 2)
- Itgb7 (integrin subunit beta 7)
- Itga4 (integrin subunit alpha 4)
- Tnf (tumor necrosis factor)
- Vcam1 (vascular cell adhesion molecule 1)
- Podxl2 (podocalyxin-like 2)

Genes annotated directly: involved in, ISO (5):
Add2, Cx3cr1, Gcnt1, Itgb1, Rock1

GO term: leukocyte tethering or rolling
Transient adhesive interactions between leukocytes and endothelial cells lining blood vessels. Carbohydrates on circulating leukocytes bind selectins on the vessel wall causing the leukocytes to slow down and roll along the inner surface of the vessel wall. During this rolling motion, transitory bonds are formed and broken between selectins and their ligands. Typically the first step in cellular extravasation (the movement of leukocytes out of the circulatory system, towards the site of tissue damage or infection).
Identifier: GO:0050901
Parent terms: is a leukocyte adhesion to vascular endothelial cell; part of cellular extravasation
